# CHKB-CPT1B

Organism: Homo sapiens
Source: miEAA, NPInter mature

microRNAs (4):
hsa-miR-130b-3p, hsa-miR-301a-3p, hsa-miR-301b-3p, hsa-miR-5590-3p
